# neural crest cell development (GO:0014032)

Organism: Homo sapiens
Source: miEAA, GO Annotations indirect mature

microRNAs (249):
hsa-let-7a-3p, hsa-let-7a-5p, hsa-let-7b-3p, hsa-let-7b-5p, hsa-let-7e-5p, hsa-let-7f-1-3p, hsa-miR-1-3p, hsa-miR-100-5p, hsa-miR-10b-3p, hsa-miR-1207-5p, hsa-miR-1224-5p, hsa-miR-122b-3p, hsa-miR-1238-3p, hsa-miR-124-3p, hsa-miR-1244, hsa-miR-1245a, hsa-miR-1245b-3p, hsa-miR-1252-3p, hsa-miR-125a-3p, hsa-miR-126-5p, hsa-miR-1266-5p, hsa-miR-1271-3p, hsa-miR-1277-5p, hsa-miR-128-3p, hsa-miR-1301-3p,
hsa-miR-136-3p, hsa-miR-138-5p, hsa-miR-145-5p, hsa-miR-148b-3p, hsa-miR-151a-3p, hsa-miR-153-5p, hsa-miR-155-5p, hsa-miR-16-1-3p, hsa-miR-181a-5p, hsa-miR-182-5p, hsa-miR-1827, hsa-miR-183-5p, hsa-miR-186-3p, hsa-miR-18a-3p, hsa-miR-1910-3p, hsa-miR-193a-3p, hsa-miR-193b-3p, hsa-miR-194-5p, hsa-miR-195-5p, hsa-miR-197-3p, hsa-miR-199a-5p, hsa-miR-203a-3p, hsa-miR-204-5p, hsa-miR-205-3p, hsa-miR-208a-5p,
hsa-miR-208b-5p, hsa-miR-21-3p, hsa-miR-211-3p, hsa-miR-211-5p, hsa-miR-2113, hsa-miR-212-3p, hsa-miR-216b-3p, hsa-miR-218-5p, hsa-miR-221-3p, hsa-miR-222-3p, hsa-miR-224-5p, hsa-miR-25-3p, hsa-miR-27a-3p, hsa-miR-27b-3p, hsa-miR-27b-5p, hsa-miR-28-5p, hsa-miR-300, hsa-miR-30a-5p, hsa-miR-30c-5p, hsa-miR-3145-3p, hsa-miR-3148, hsa-miR-3151-5p, hsa-miR-3152-5p, hsa-miR-3153, hsa-miR-3163,
hsa-miR-32-5p, hsa-miR-320e, hsa-miR-324-3p, hsa-miR-324-5p, hsa-miR-330-3p, hsa-miR-335-5p, hsa-miR-338-3p, hsa-miR-339-5p, hsa-miR-34a-5p, hsa-miR-3529-3p, hsa-miR-3622b-5p, hsa-miR-363-3p, hsa-miR-365a-3p, hsa-miR-3662, hsa-miR-367-3p, hsa-miR-3674, hsa-miR-3689a-5p, hsa-miR-3689b-5p, hsa-miR-3689d, hsa-miR-3689e, hsa-miR-3689f, hsa-miR-373-3p, hsa-miR-374b-5p, hsa-miR-375-3p, hsa-miR-376a-5p,
hsa-miR-378a-3p, hsa-miR-381-3p, hsa-miR-3942-3p, hsa-miR-411-5p, hsa-miR-412-3p, hsa-miR-421, hsa-miR-423-5p, hsa-miR-4252, hsa-miR-4257, hsa-miR-4264, hsa-miR-4265, hsa-miR-4270, hsa-miR-4282, hsa-miR-4287, hsa-miR-4296, hsa-miR-4322, hsa-miR-4330, hsa-miR-4428, hsa-miR-4433b-5p, hsa-miR-4441, hsa-miR-4445-5p, hsa-miR-4447, hsa-miR-4450, hsa-miR-4469, hsa-miR-4472,
hsa-miR-4476, hsa-miR-4518, hsa-miR-4528, hsa-miR-4533, hsa-miR-455-5p, hsa-miR-4646-3p, hsa-miR-4666a-3p, hsa-miR-4668-5p, hsa-miR-4676-5p, hsa-miR-4685-3p, hsa-miR-4691-5p, hsa-miR-4694-3p, hsa-miR-4698, hsa-miR-4701-5p, hsa-miR-4751, hsa-miR-4760-5p, hsa-miR-4763-3p, hsa-miR-4780, hsa-miR-4795-3p, hsa-miR-4797-3p, hsa-miR-484, hsa-miR-489-3p, hsa-miR-491-5p, hsa-miR-497-3p, hsa-miR-5004-5p,
hsa-miR-5010-3p, hsa-miR-505-3p, hsa-miR-506-3p, hsa-miR-510-5p, hsa-miR-513a-5p, hsa-miR-539-5p, hsa-miR-545-3p, hsa-miR-548ae-3p, hsa-miR-548ah-3p, hsa-miR-548aj-3p, hsa-miR-548am-3p, hsa-miR-548aq-3p, hsa-miR-548az-5p, hsa-miR-548c-3p, hsa-miR-548j-3p, hsa-miR-548n, hsa-miR-548t-5p, hsa-miR-548x-3p, hsa-miR-550a-3-5p, hsa-miR-550a-5p, hsa-miR-550b-2-5p, hsa-miR-551b-5p, hsa-miR-5582-3p, hsa-miR-5584-5p, hsa-miR-561-3p,
hsa-miR-5687, hsa-miR-5701, hsa-miR-575, hsa-miR-583, hsa-miR-587, hsa-miR-588, hsa-miR-603, hsa-miR-615-3p, hsa-miR-623, hsa-miR-627-5p, hsa-miR-630, hsa-miR-6501-3p, hsa-miR-6507-3p, hsa-miR-6511a-5p, hsa-miR-670-3p, hsa-miR-6733-5p, hsa-miR-6739-5p, hsa-miR-6742-5p, hsa-miR-6749-3p, hsa-miR-6754-5p, hsa-miR-6759-5p, hsa-miR-6780b-3p, hsa-miR-6786-5p, hsa-miR-6792-3p, hsa-miR-6793-3p,
hsa-miR-6796-5p, hsa-miR-6801-5p, hsa-miR-6808-5p, hsa-miR-6817-3p, hsa-miR-6826-5p, hsa-miR-6832-3p, hsa-miR-6835-3p, hsa-miR-6836-3p, hsa-miR-6845-3p, hsa-miR-6847-5p, hsa-miR-6851-5p, hsa-miR-6857-5p, hsa-miR-6867-3p, hsa-miR-6873-3p, hsa-miR-6873-5p, hsa-miR-6876-5p, hsa-miR-6880-5p, hsa-miR-6893-5p, hsa-miR-6894-5p, hsa-miR-6895-3p, hsa-miR-7-5p, hsa-miR-7110-3p, hsa-miR-7113-3p, hsa-miR-7154-3p, hsa-miR-744-5p,
hsa-miR-760, hsa-miR-765, hsa-miR-766-5p, hsa-miR-7844-5p, hsa-miR-7847-3p, hsa-miR-7854-3p, hsa-miR-7975, hsa-miR-8061, hsa-miR-8062, hsa-miR-8079, hsa-miR-8083, hsa-miR-8485, hsa-miR-889-3p, hsa-miR-9-5p, hsa-miR-924, hsa-miR-92a-3p, hsa-miR-92b-3p, hsa-miR-93-3p, hsa-miR-940, hsa-miR-96-5p, hsa-miR-98-3p, hsa-miR-98-5p, hsa-miR-99a-5p, hsa-miR-99b-5p
